# positive regulation of transdifferentiation

Organism: Homo sapiens
Source: Gene Ontology annotations
Aspect: biological process
Evidence codes: IEA electronic annotation

Any process that activates or increases the frequency, rate or extent of transdifferentiation.

Genes annotated directly (1):
- TERT (telomerase reverse transcriptase): involved in, IEA

Identifier: GO:1903620
Synonyms: up regulation of transdifferentiation; up-regulation of transdifferentiation; upregulation of transdifferentiation
Parent terms: is a positive regulation of cell differentiation; is a regulation of transdifferentiation
Regulates: positively regulates transdifferentiation
